Transcription factor: ZNF451 (zinc finger protein 451)
Species: Homo sapiens
Database: ChEA3 tissue library, heart
Content: genes co-expressed with the factor in samples of this tissue

Co-expressed genes (300):
ZNF426, SMAD2, RAPGEF6, DENND4C, ANGEL2, ICE2, HACE1, PDS5B, SPICE1, LIN7C, CDKAL1, ATAD2B, RANBP2, BDP1, PIK3C3, BIRC6, MLH3, UBR5, SETX, ZMYM1, MRPL42, INTS2, CEP350, RLF, GDAP2,
CENPC, MAGI3, ERCC6L2, MAP3K2, MKLN1, SLC60A2, ZNF780A, ARFGEF1, ZNF644, SENP5, ZNF557, ATM, RSBN1, LRP6, ZNF518B, SMAD5, TBC1D32, LTN1, MAN1A2, TASOR, FAM135A, USP45, MPHOSPH9, MIB1, UBXN7,
CEP192, DYNC2H1, MYO9A, ZFP14, GPATCH2, TNKS, TUT4, ZBTB10, CHD6, NUFIP2, ZFP82, TPP2, WDR36, NBAS, VCPIP1, AGO3, AHCTF1, WDFY3, ZNF562, ZNF268, CEP43, AASDH, TMEM33, TBC1D31, BMPR1A,
ARID2, GPALPP1, ZDBF2, CEP290, JMJD1C, PTAR1, TMED8, NCBP1, XRCC2, SRBD1, NUP58, ZRANB3, POMK, SELENOI, HECTD1, LIN54, PLCB1, BLTP3B, ZNF254, APAF1, ZNF510, ZNF678, RBM26, ZBED6, STAG1,
ESCO1, UBN2, MSH3, ZNF250, BTBD7, ZNF606, POFUT3, STK3, PAN3, ZFYVE16, UTP20, MBD5, PIK3R4, BLTP1, ANKRD17, PANK3, TMTC3, ZKSCAN3, IKZF2, SCAF8, SRFBP1, VPS54, ZNF737, MAP3K4, TRAPPC8,
CEP162, LIFR, PTBP2, RUFY2, N4BP2, WDR35, ZNF430, NIPBL, THUMPD1, CCNT2, DDX6, CNTLN, ZNF138, U2SURP, ZNF431, CNTRL, TPR, ARHGAP12, RUFY3, RFX3, PGBD2, FNIP1, SLX4IP, NPHP3, KIAA0825,
ATF2, RTTN, ATF7IP, ZNF507, RBM27, ZNF551, ZNF460, RANBP17, SP4, OTULIN, MEIOC, ZNF141, ZNF107, LEMD3, ICE1, REST, DDHD1, LATS1, NRIP1, ZNF782, MACF1, ZNF850, BAG4, SPRED1, SACS,
HOOK3, KIAA1586, VMA21, SETD2, ZNF776, MTPAP, TAF2, KRABD5, SPG11, ZFX, DICER1, ZNF623, HAUS6, RNGTT, SMARCAD1, MIS18BP1, QSER1, GPSM2, WAPL, ZNF480, PWWP2A, INVS, LMBR1, PMS1, HELB,
CCDC88A, PUS7L, KLF12, TRPM7, ZNF445, PDZD8, CHD9, MED23, CACUL1, TP53BP1, SLC5A3, PRR14L, RNF168, SCAF11, CDK13, EXOC5, TTC21B, SPATA7, ZNF654, MAPK8, UBA6, ZNF236, APC, STYX, SPATA6,
PTPRG, SMC6, USP8, USP34, REV3L, MCM9, NUP155, DCLRE1C, ZNF708, GEMIN5, SKIL, PCM1, RASA2, GK5, ADGRL2, SMC5, ZNF805, NAA16, TNRC6B, IREB2, RAD51B, PHC3, CEP44, S100PBP, BRAF,
TBL1XR1, ELF2, ZSCAN12, ZBTB34, ZCCHC4, AKAP5, TCEANC2, ZNF660, SUV39H2, THOC1, ANKRD36, ZMYM4, MED17, PYGO1, ETNK1, FOXN2, CRNKL1, ZNF594, ZBTB6, SLC30A6, GPD2, RBAK, SRD5A1, UTRN, ZNF85,
ZNF772, ARID4B, ZNF714, CCDC169, EMSY, ATRX, CSNK1G3, GEN1, ZNF616, ZFYVE9, EIF4B, SF3B1, RALGPS2, ATR, SWT1, ESCO2, TOPORS, CD2AP, SOCS4, CAMSAP2, GSTCD, MIER3, ZGRF1, ATP11B, RALGAPA1P1
